GO term: D-glucose:sodium symporter activity
Species: Macaca mulatta
Database: Gene Ontology annotations
Description: Enables the transfer of a solute or solutes from one side of a membrane to the other according to the reaction: D-glucose(out) + Na+(out) = D-glucose(in) + Na+(in).
Identifier: GO:0005412
Synonyms: glucose:sodium symporter activity; sodium/glucose symporter activity
Parent terms: is a carbohydrate:monoatomic cation symporter activity; is a solute:sodium symporter activity; is a D-glucose transmembrane transporter activity
Aspect: molecular function
Evidence codes: IBA biological aspect of ancestor; IEA electronic annotation

Genes annotated directly (3):
- SLC5A2 (solute carrier family 5 member 2): enables, IBA; IEA
- SLC5A1 (solute carrier family 5 member 1): enables, IBA; IEA
- SLC5A3 (solute carrier family 5 member 3): enables, IEA
